Organism: Homo sapiens
Source: Harmonizome dataset GO Biological Process Annotations 2023
Set type: biological process
Association: gene-biological process associations from curated gene annotations
Measurement: association by literature curation

Genes (10):
- ADIPOQ (adiponectin, C1Q and collagen domain containing)
- CAV1 (caveolin 1)
- CHP1 (calcineurin like EF-hand protein 1)
- ENG (endoglin)
- ENPP1 (ectonucleotide pyrophosphatase/phosphodiesterase 1)
- ERRFI1 (ERBB receptor feedback inhibitor 1)
- IMPACT (impact RWD domain protein)
- MVP (major vault protein)
- NLRP12 (NLR family pyrin domain containing 12)
- TESK1 (testis associated actin remodelling kinase 1)

Gene set: negative regulation of protein autophosphorylation
Any process that stops, prevents or decreases the rate of the phosphorylation by a protein of one or more of its own residues. (Gene Ontology, GO_0031953)
Link: http://amigo.geneontology.org/amigo/term/GO_0031953
